Organism: Homo sapiens
Source: GeneSigDB
Tissue: Lung
Study organism: Human
Platform: affy_U133A
Source paper: PMID 17145885, SuppTable11

Genes (99):
CCN5, VAV3, GPNMB, CEBPD, LXN, H2BC7, PROS1, ADCY9, ABHD4, H2AC6, TPP1, CD74, PBXIP1, KLHL24, PSG1, GSN, EPB41L1, CALCOCO1, LIMCH1, CCNG2, TP53TG1, H1-2, DPYD, MAN1A1, AHNAK2,
FXYD3, PDCD4, HEG1, AKR1B10, BDH2, ID3, NEBL, BCAM, ANXA4, SYNE2, S100P, PSG3, CPD, IRF7, ASS1, ACSL1, PIK3R3, BCL6, MUC1, TMT1A, PSMB10, ST6GALNAC2, PBX1, CYP1B1, YPEL5,
CLDN3, HLA-DMA, PSG6, EPHX1, MIR24-1, FZD5, PSG4, ACP5, CTSH, DEPTOR, H2AC19, RAB15, WDR45, GPX3, MXI1, ANXA8, TRIM2, PSG9, HCFC1R1, NUPR1, SOX4, H2BC12, TBC1D9, SCNN1A, SELENBP1,
GRN, H2BC21, DRAM1, VPS13C, NIBAN1, ALDH6A1, GLUL, PELI1, PSG7, AQP3, ZSCAN31, ID2, PIK3IP1, CPE, CBLB, CEP68, FTH1, H2BC5, TSC22D3, MAOA, PPL, HMOX1, EDIL3, CDK19

Signature: Lung_Kobayashi06_126genes
Supplementary Table 1. Upregulated genes by CL-387 785-treatment at 24h The list of the top upregulated genes based on an analysis comparing CL-387 785 versus pooled  DMSO/gefitinib-treated samples at 24 h of treatment.
